# Endothelial cell, Nasopharynx, Nasopharyngeal Cancer

Organism: Homo sapiens
Source: CellMarker 2.0
Tissue: Nasopharynx
Condition: Nasopharyngeal Cancer

Marker genes (2):
- PECAM1 (platelet and endothelial cell adhesion molecule 1): experiment (PMID 35096485)
- VWF (von Willebrand factor): experiment (PMID 35096485)

Cell Ontology: CL:0000115
Papers: Dissecting the heterogeneity of the microenvironment in primary and recurrent nasopharyngeal carcinomas using single-cell RNA sequencing. Oncoimmunology 2022 (PMID 35096485)
